GO term: outflow tract morphogenesis
Species: Sus scrofa
Database: Gene Ontology annotations
Description: The process in which the anatomical structures of the outflow tract are generated and organized. The outflow tract is the portion of the heart through which blood flows into the arteries.
Identifier: GO:0003151
Parent terms: is a anatomical structure morphogenesis; part of heart morphogenesis
Child terms with annotated genes: outflow tract septum morphogenesis (13); cardiac neural crest cell development involved in outflow tract morphogenesis (6)
Aspect: biological process
Evidence codes: IEA electronic annotation; ISS sequence or structural similarity

Genes annotated directly (3):
- MEF2C (myocyte enhancer factor 2C): involved in, ISS
- RYR1 (ryanodine receptor 1): involved in, IEA; ISS
- SOX11 (SRY-box transcription factor 11): involved in, ISS; IEA

Genes annotated directly: involved in, IEA (24):
- CTNNB1 (catenin beta 1)
- DVL1 (dishevelled segment polarity protein 1)
- DVL2 (dishevelled segment polarity protein 2)
- ELN (elastin)
- FOXH1 (forkhead box H1)
- GJA5 (gap junction protein alpha 5)
- HAND2 (heart and neural crest derivatives expressed 2)
- HEY2 (hes related family bHLH transcription factor with YRPW motif 2)
- HEYL (hes related family bHLH transcription factor with YRPW motif like)
- ISL1 (ISL LIM homeobox 1)
- NIPBL (NIPBL cohesin loading factor)
- NOTCH1 (notch receptor 1)
- NPY1R (neuropeptide Y receptor Y1)
- NPY2R (neuropeptide Y receptor Y2)
- NPY5R (neuropeptide Y receptor Y5)
- PITX2 (paired like homeodomain 2)
- PLXND1 (plexin D1)
- PRICKLE1 (prickle planar cell polarity protein 1)
- SEMA3C (semaphorin 3C)
- SFRP2 (secreted frizzled related protein 2)
- SOX17 (SRY-box transcription factor 17)
- TBX20 (T-box transcription factor 20)
- ZFPM1 (zinc finger protein, FOG family member 1)
- ZFPM2 (zinc finger protein, FOG family member 2)

Further genes annotated to more specific terms (13):
- NRP2 (neuropilin 2)
- CDC42 (cell division cycle 42)
- LRP2 (LDL receptor related protein 2)
- ROBO2 (roundabout guidance receptor 2)
- NRP1 (neuropilin 1)
- NKX2-5 (NK2 homeobox 5)
- EDN1 (endothelin 1)
- SMAD4 (SMAD family member 4)
- SMAD6 (SMAD family member 6)
- JAG1 (jagged canonical Notch ligand 1)
- ENG (endoglin)
- EDNRA (endothelin receptor type A)
- GATA6 (GATA binding protein 6)
